# G protein-coupled receptor signaling pathway, coupled to cyclic nucleotide second messenger

Organism: Macaca mulatta
Source: Gene Ontology annotations
Aspect: biological process
Evidence codes: IBA biological aspect of ancestor; IEA electronic annotation

A G protein-coupled receptor signaling pathway in which the signal is transmitted via the activation or inhibition of a nucleotide cyclase activity and a subsequent change in the concentration of a cyclic nucleotide.

Genes annotated directly: involved in, IBA (20):
CHRM2, CHRM3, CHRM4, CHRM5, HRH1, HRH2, HRH3, HRH4, HTR1A, HTR1B, HTR1D, HTR1E, HTR1F, HTR2A, HTR2B, HTR2C, HTR4, HTR5A, HTR6, HTR7

Genes annotated directly: involved in, IEA (10):
SSTR2, ANXA1, GALR3, SSTR3, VIPR1, SSTR4, SSTR1, SSTR5, MTNR1A, DRD1

Identifier: GO:0007187
Synonyms: G protein signaling, coupled to cyclic nucleotide second messenger; G protein signalling, coupled to cyclic nucleotide second messenger; G-protein coupled receptor signaling pathway, coupled to cyclic nucleotide second messenger; G-protein signaling, coupled to cyclic nucleotide second messenger; G-protein signalling, coupled to cyclic nucleotide second messenger; GPCR signaling pathway via cyclic nucleotide second messenger
Parent terms: is a G protein-coupled receptor signaling pathway
